nicotinamide N-methyltransferase activity
Macaca mulatta, Gene Ontology annotations

Catalysis of the reaction: S-adenosyl-L-methionine(1+) + nicotinamide = 1-methylnicotinamide + S-adenosyl-L-homocysteine.

Identifier: GO:0008112
Parent terms: is a N-methyltransferase activity; is a S-adenosylmethionine-dependent methyltransferase activity
Aspect: molecular function
Evidence codes: IBA biological aspect of ancestor; IEA electronic annotation

Genes annotated directly (1):
- NNMT (nicotinamide N-methyltransferase): enables, IBA; IEA
